paraxial mesoderm morphogenesis
Rattus norvegicus, Gene Ontology annotations

The process in which the anatomical structures of the paraxial mesoderm are generated and organized.

Identifier: GO:0048340
Parent terms: is a mesoderm morphogenesis; is a mesenchyme morphogenesis; part of paraxial mesoderm development
Child terms with annotated genes: paraxial mesoderm formation (9); paraxial mesoderm structural organization (1)
Aspect: biological process
Evidence codes: ISO sequence orthology; ISS sequence or structural similarity

Genes annotated directly (3):
- Nckap1 (NCK-associated protein 1): acts upstream of or within, ISO
- Smad2 (SMAD family member 2): acts upstream of or within, ISO | involved in, ISS
- Smad3 (SMAD family member 3): acts upstream of or within, ISO

Further genes annotated to more specific terms (10):
- Bmpr1a (bone morphogenetic protein receptor type 1A)
- Exoc4 (exocyst complex component 4)
- Foxc1 (forkhead box C1)
- Foxc2 (forkhead box C2)
- Hnf1a (HNF1 homeobox A)
- Htt (huntingtin)
- Lef1 (lymphoid enhancer binding factor 1)
- Wnt11 (Wnt family member 11)
- Wnt3a (Wnt family member 3A)
- Wnt5a (Wnt family member 5A)
